NCOA2 (Homo sapiens): relations recorded in MSigDB transcription factor motif sets

NCOA2 has its expression controlled by CRX; ESRRA; GTF3A; MAZ; OR5I1; PITX2; SP1; ZBTB14.